Organism: Homo sapiens
Source: UniBind robust binding sites (part 4 of 5)
Method: ChIP-seq peaks with a well-placed motif match, within 1000 bases of a transcription start site; from most of the collection's experiments

Genes with a site, most supported first, continued:
LOC128706666, SLX4IP, MIR6870, AL050403.2, JAG1, SPTLC3, ESF1, NDUFAF5, MACROD2, LOC613266, ENSG00000212555, SNX5, MGME1, ZNF133, SEC23B, SMIM26, ENSG00000284776, LINC00652, LCDR, CFAP61, CRNKL1, RALGAPA2, LINC00237, RPS15AP1, ENSG00000278041,
RNA5SP478, NXT1, LINC01431, GZF1, CST9, CST3, CST7, APMAP, AL035661.2, ACSS1, ENTPD6, NANP, ZNF337-AS1, ZNF337, ENSG00000226465, BCL2L1-AS1, TPX2, ENSG00000289492, TTLL9, XKR7, RNA5SP482, HCK, TM9SF4, TSPY26P, KIF3B,
ASXL1, NOL4L, ENSG00000286311, LOC101929698, NOL4L-AS1, AL133343.1, C20orf203, COMMD7, ENSG00000285382, MAPRE1, BPIFB4, SNTA1, C20orf144, NECAB3, AL121906.1, ZNF341, LOC124904890, RALY, RALY-AS1, EIF2S2, AHCY, ITCH, ENSG00000289720, ENSG00000181741, AL109923.1,
DYNLRB1, MAP1LC3A, PIGU, GGT7, ACSS2, GSS, MMP24OS, ENSG00000230155, FER1L4, SPAG4, CPNE1, RBM12, PHF20, SCAND1, AL035420.1, NORAD, DLGAP4, TGIF2, DLGAP4-AS1, TGIF2-RAB5IF, RAB5IF, SLA2, SAMHD1, RBL1, AL136172.1,
MANBAL, SRC, BLCAP, AL109614.1, CTNNBL1, BPI, AL391095.3, SNHG11, ARHGAP40, SLC32A1, ACTR5, PPP1R16B, RN7SL116P, AL035665.2, PLCG1, PLCG1-AS1, MIR6871, ZHX3, SRSF6, ENSG00000288000, L3MBTL1, MYBL2, RNU6-639P, TOX2, FITM2,
HNF4A-AS1, TTPAL, SERINC3, PKIG, ADA, ENSG00000132832, CCN5, YWHAB, AL008725.1, STK4, MATN4, RBPJL, AL021578.1, SYS1, SYS1-DBNDD2, PIGT, EPPIN, RNU6ATAC38P, ACOT8, ZSWIM3, ZSWIM1, CTSA, NEURL2, PLTP, PCIF1,
AL162458.1, ZNF335, MMP9, SLC12A5-AS1, NCOA5, SLC35H1, LOC124904917, ELMO2, TP53RK, ENSG00000271784, LOC100131496, AL031666.3, ENSG00000224565, RPL35AP, RNU6-563P, NCOA3, ENSG00000215448, LINC01523, ENSG00000287335, AL121888.2, LINC00494, AL137078.1, AL137078.2, PREX1, SNAP23P1,
STAU1, DDX27, ZNFX1, ZFAS1, SNORD12C, ENSG00000277830, ENSG00000274760, SNORD12, SNORD12B, ENSG00000277967, SPATA2, PEDS1-UBE2V1, PEDS1, AL161937.1, LINC01270, RIPOR3, PARD6B, BCAS4, ENSG00000228663, ZFP64, ZNF217, ENSG00000235415, BCAS1, MIR4756, CASS4,
RAE1, RBM38, ENSG00000218018, ENSG00000124097, AL035541.1, ZBP1, PMEPA1, NKILA, VAPB, STX16, STX16-NPEPL1, MIR298, ENSG00000225806, GNAS, NELFCD, CTSZ, ATP5F1E, ENSG00000289837, SYCP2, FAM217B, PPP1R3D, ENSG00000228340, LSM14B, ENSG00000289236, ADRM1,
RPS21, RPS21-DT, ENSG00000273812, ENSG00000289634, AL357033.3, ENSG00000277496, MRGBP, DIDO1, ENSG00000272259, ENSG00000225978, HAR1B, ENSG00000274915, MIR124-3, FNDC11, HELZ2, RTEL1-TNFRSF6B, RTEL1, ARFRP1, ZGPAT, ENSG00000273154, AL121845.4, LIME1, ENSG00000273047, TPD52L2, ENSG00000268858,
DNAJC5, RNU1-134P, UCKL1, PRPF6, SAMD10, C20orf204, TCEA2, MYT1, PCMTD2, ENSG00000277572, HSPA13, LOC105372738, USP25, MIR99AHG, CXADR, ENSG00000244676, AP000477.2, ENSG00000213885, LINC00158, MIR155, LINC00515, JAM2, CYYR1-AS1, HEMK2, LTN1,
USP16, AF129075.2, CCT8, MAP3K7CL, ENSG00000236056, ENSG00000156273, GRIK1-AS3, KRTAP21-3, SOD1, ENSG00000234509, AP000254.2, SCAF4, MIS18A, CFAP298, CFAP298-TCP10L, ENSG00000238220, IFNAR2, IFNAR2-IL10RB, ENSG00000223799, IL10RB, IFNGR2, ENSG00000289939, TMEM50B, GART, SON,
ITSN1, CRYZL1, ENSG00000237945, ATP5PO, RCAN1, CLIC6, ENSG00000159216, SETD4, ENSG00000236677, CBR1, ENSG00000289001, LOC105369306, ENSG00000230212, MORC3, AP000692.2, CLDN14-AS1, ENSG00000289221, ENSG00000223741, ENSG00000237646, AP001432.1, VPS26C, AP001412.1, DYRK1A, AP001437.1, AP001437.2,
ENSG00000231123, ETS2, BRWD1, ENSG00000255568, ENSG00000238141, HMGN1, GET1, GET1-SH3BGR, JCADP1, MX2, MX1, AP001610.3, AP001619.1, ZNF295-AS1, ZBTB21, UMODL1, UMODL1-AS1, TFF2, UBASH3A, RNU6-1149P, RSPH1, RSPH1-DT, AP001625.2, LINC01671, PDE9A,
WDR4, PKNOX1, AP001046.1, LINC01679, HSF2BP, RRP1B, PDXK, AGPAT3, ENSG00000289546, ENSG00000288593, TRAPPC10, TRPM2, TSPEAR-AS1, KRTAP12-3, KRTAP12-5P, PTTG1IP, ENSG00000289009, ITGB2, ITGB2-AS1, AL844908.2, ADARB1, LINC00334, POFUT2, ENSG00000223768, ENSG00000288885,
LOC101928796, COL6A1, AP001476.2, FTCD, LSS, MCM3AP-AS1, AP001469.3, MCM3AP, YBEY, C21orf58, PCNT, LOC128092249, PRMT2, ENSG00000289511, HDHD5, HDHD5-AS1, ADA2, AC007666.2, BCL2L13, ATP6V1E1, BID, LINC00528, LINC01634, PEX26, AC016027.1,
ENSG00000288683, TUBA8, ENSG00000260924, ENSG00000289481, ENSG00000286367, HIRA, MRPL40, UFD1, CDC45, CLDN5, SEPTIN5, GP1BB, TRMT2A, RANBP1, SCARF2, MED15, AC007731.3, SMPD4P1, SNAP29, PI4KA, CRKL, LZTR1, AC002470.1, THAP7, THAP7-AS1,
P2RX6, ENSG00000284130, MIR649, UBE2L3, YDJC, SDF2L1, AP000553.3, LOC107985532, PPIL2, YPEL1, ENSG00000289564, MAPK1, IGLVI-70, IGLV4-69, ENSG00000263366, ENSG00000233720, IGLV4-60, ENSG00000227710, IGLV6-57, IGLV9-49, IGLV1-40, IGLV3-25, ENSG00000211676, IGLJ4, IGLC4,
IGLJ5, LOC124905170, VPREB3, CHCHD10, DERL3, SLC2A11, AP000350.5, CABIN1, ADORA2A, AP000355.1, LHFPL7, AL022324.3, CRYBB2P1, GRK3-AS1, GRK3, ASPHD2, HPS4, TPST2, Z99774.1, MIATNB, ENSG00000275942, ENSG00000276991, PITPNB, TTC28-AS1, ENSG00000277460,
MIR3199-2, CCDC117, XBP1, Z93930.2, ZNRF3, ZNRF3-AS1, RHBDD3, EWSR1, THOC5, NF2, MTMR3, OSM, TBC1D10A, AC004832.4, LOC105372990, LOC107985579, PES1, TCN2, SLC35E4, MORC2-AS1, MORC2, TUG1, AC004542.1, AC004542.2, SMTN,
AC005005.3, RNF185, MIR3928, LIMK2, PATZ1, ENSG00000213888, DRG1, EIF4ENIF1, AL096701.4, SFI1, MIR7109, PISD, DEPDC5, ENSG00000285404, ENSG00000230866, RTCB, FBXO7, LARGE1, ENSG00000286592, ISX, Z99755.2, LINC01399, HMGXB4, TOM1, AL008635.1,
MCM5, APOL6, APOL3, APOL2, MIR6819, MYH9, MYH9-DT, AL022313.2, NCF4, CSF2RB, CSF2RBP1, CIMIP4, MPST, IL2RB, ENSG00000226233, RAC2, LGALS2, GGA1, PDXP-DT, PDXP, LGALS1, MICALL1, SLC16A8, PLA2G6, ENSG00000291015,
DDX17, DMC1, CBY1, FAM227A, JOSD1, GTPBP1, AL021707.3, AL021707.5, SUN2, DNAL4, CBX6, ENSG00000288106, APOBEC3B, APOBEC3C, ENSG00000284554, APOBEC3D, APOBEC3F, LOC107985563, ENSG00000225720, LOC101927202, APOBEC3H, ENSG00000279833, AL031590.1, RPL3, SNORD43,
ATF4, ENSG00000235647, GRAP2, SACK1F, TNRC6B, ENSG00000261202, ADSL, ENSG00000284431, SGSM3, ENSG00000272834, MRTFA, MRTFA-AS1, SLC25A17, RBX1, MIR1281, L3MBTL2, RANGAP1, ZC3H7B, TEF, ACO2, POLR3H, SNU13, C22orf46P, CCDC134, ENSG00000184068,
SREBF2, MIR378I, TNFRSF13C, CENPM, NAGA, Z99716.2, SMDT1, TCF20, ENSG00000182057, LINC01315, LOC101927344, RRP7A, RN7SKP80, RRP7BP, POLDIP3, Z93241.1, RNU12, CYB5R3, A4GALT, ARFGAP3, PACSIN2, TTLL1, BIK, TTLL12, ENSG00000180150,
EFCAB6, EFCAB6-DT, PARVB, PARVG, ENSG00000279933, RTL6, KIAA0930, AL008718.2, ENSG00000235159, ENSG00000289044, CDPF1, ENSG00000289858, TTC38, TBC1D22A, TRCR1, NHIP, BRD1, LOC105377205, ZBED4, ALG12, CRELD2, PIM3, MIR6821, MLC1, TRABD,
AL022328.3, SELENOO, TRABD-AS1, ENSG00000273137, TUBGCP6, ENSG00000288871, HDAC10, MAPK11, CR559946.1, DENND6B, PPP6R2, TYMP, CIMAP1B, ENSG00000273272, ENSG00000289947, KLHDC7B-DT, CPT1B, CHKB, CHKB-DT, ARSA, ENSG00000289244, RNU6-409P, TRNT1, CRBN, SETMAR,
ENSG00000144455, ITPR1, ITPR1-DT, ENSG00000275981, EGOT, LOC124906209, BHLHE40-AS1, AC037193.1, THUMPD3, AC026191.1, SETD5, THUMPD3-AS1, MTMR14, BRPF1, OGG1, TADA3, ARPC4, ARPC4-TTLL3, TTLL3, IL17RE, PRRT3, BRK1, IRAK2, LINC00852, GHRL,
ATG7, VGLL4, AC022001.2, TSEN2, MKRN2, RPL32, SNORA7A, LINC02022, IQSEC1, NUP210, CHCHD4, TMEM43, AC093496.1, SLC6A6, CCDC174, AC087591.1, NR2C2, FGD5-AS1, RBSN, ENSG00000289750, COL6A4P1, CAPN7, SH3BP5, EAF1, METTL6,
MIR4270, AC027129.1, HACL1, BTD, ANKRD28, AC090945.1, AC090953.2, AC090948.1, AC090948.2, RFTN1, LINC00690, AC010139.1, AC091493.1, PLCL2, MIR3714, RNU7-10P, TBC1D5, LOC105376975, SATB1, KCNH8, RAB5A, EFHB, SGO1, ENSG00000231304, UBE2E2,
UBE2E1, ENSG00000223791, RPL15, NKIRAS1, NR1D2, RARB, ENSG00000229421, TOP2B, MIR4442, NGLY1, ENSG00000223968, CMC1, AZI2, ZCWPW2, ENSG00000283563, H3P11, STT3B, ENSG00000288926, CMTM7, CMTM6, MIR548AY, CNOT10, GLB1, TMPPE, UBP1,
CLASP2, PDCD6IP, PDCD6IP-DT, ARPP21-AS1, TRANK1, MLH1, EPM2AIP1, LRRFIP2, ENSG00000290046, DLEC1, ACAA1, WDR48, SCN11A, GORASP1, TTC21A, MIR6822, ENSG00000284669, CSRNP1, AC092053.2, AC092053.6, SLC25A38, AC104850.2, RPSA, EIF1B, ENTPD3-AS1,
RPL14, ZNF620, ENSG00000289169, AC099541.1, AC009743.1, CTNNB1, ULK4, TRAK1, SS18L2, SEC22C, ENSG00000289558, NKTR, HIGD1A, ENSG00000280571, ANO10, ENSG00000271192, MIR138-1, C3orf86P, ZNF852, ZKSCAN7, ENSG00000186448, ENSG00000233509, ZNF502, ZNF501, KIAA1143,
KIF15, TMEM42, MIR564, ENSG00000252410, SACM1L, ENSG00000230530, SLC6A20, ENSG00000288720, LZTFL1, AC099782.2, CCR9, FYCO1, ENSG00000288717, ENSG00000288703, CCR1, CCR5, CCRL2, BLVRBP1, CCDC12, NBEAL2, ENSG00000236409, SETD2, ENSG00000227398, KIF9, KLHL18,
ENSG00000280173, PTPN23, PTPN23-DT, SCAP, SMARCC1, DHX30, MIR1226, MAP4, CDC25A, CAMP, NME6, ENSG00000289043, SHISA5, UQCRC1, ENSG00000228350, PRKAR2A, PRKAR2A-AS1, SLC25A20, ARIH2, ARIH2OS, P4HTM, LOC124909376, WDR6, NDUFAF3, DALRD3,
MIR425, MIR191, QRICH1, ENSG00000290315, USP19, LAMB2, C3orf62, USP4, GPX1, RHOA, TCTA, ENSG00000290318, NICN1, ENSG00000283189, DAG1, AMIGO3, GMPPB, MST1R, AC105935.1, RBM6, RBM5, GNAI2, LINC03143, IFRD2, HYAL1,
TUSC2, RASSF1, RASSF1-AS1, ENSG00000235058, ZMYND10, NPRL2, CYB561D2, ENSG00000272104, TMEM115, DOCK3, MIR4787, MANF, ENSG00000288988, DCAF1, RAD54L2, IQCF2, ABHD14B, ENSG00000272762, ABHD14A-ACY1, ABHD14A, DUSP7, TLR9, PPM1M, WDR82, PHF7,
BAP1, GNL3, PBRM1, GLT8D1, SPCS1, ITIH1, MIR8064, STIMATE, STIMATE-MUSTN1, RFT1, AC097015.1, TKT, CHDH, IL17RB, SELENOK, ENSG00000289063, WNT5A, WNT5A-AS1, TASOR, ARHGEF3, AC097358.2, IL17RD, APPL1, DENND6A, DENND6A-DT,
AC137936.1, RPP14, HTD2, KCTD6, AC116036.2, FAM3D-AS1, CFAP20DC, ENSG00000243295, AC138057.1, AC093418.1, FHIT, C3orf49, ATXN7, PSMD6, SLC25A26, SUCLG2, SUCLG2-DT, TMF1, ARL6IP5, FRMD4B, FOXP1, PROK2, LOC105377156, LINC00877, AC112219.2,
MTCO3P47, SHQ1, GXYLT2, PPP4R2, PDZRN3, MYLKP1, ROBO1, GBE1, AC017015.2, CHMP2B, CGGBP1, ZNF654, LOC128031834, C3orf38, ARL6, CRYBG3, ENSG00000282527, AC117473.1, CLDND1, CLDND1-AS1, ENSG00000250562, GPR15, ST3GAL6, LINC00973, FILIP1L,
ENSG00000243495, TFG, SENP7, CEP97, NXPE3, NFKBIZ, RDUR, ALCAM, CBLB, CD47, IFT57, HHLA2, DIMT1P1, CD96, PLCXD2, PHLDB2, AC117509.1, GCSAM, CD200, BTLA, SLC35A5, ATG3, GTPBP8, AC074044.1, RMP64,
NEPRO-AS1, SIDT1, USF3, ENSG00000239280, ATP6V1A, NAA50, AC108693.2, ZDHHC23, AC128687.2, DRD3, AC093010.2, TIGIT, MIR568, MIR4796, ZBTB20-AS4, ZBTB20, AC026341.1, ENSG00000288896, AC092468.1, B4GALT4, ARHGAP31, RPS26P21, ARHGAP31-AS1, TMEM39A, POGLUT1,
TIMMDC1, ENSG00000272662, CD80, ADPRH, ENSG00000272967, PLA1A, ENSG00000286584, COX17, GSK3B, GSK3B-DT, GPR156, LRRC58, BTNL12P, RABL3, GTF2E1, HCLS1, GOLGB1, ENSG00000288868, IQCB1, ILDR1, CD86, CSTA, FAM162A, MIX23, WDR5B,
ENSG00000242531, WDR5B-DT, ENSG00000275348, KPNA1, LOC107984000, PARP15, PARP14, HSPBAP1, SLC49A4, SEMA5B, SEC22A, AC112503.2, HACD2, ENSG00000239523, CCDC14, MIR6083, 7SK, MUC13, RNU6-230P, SLC12A8, ENSG00000229048, RNU6-232P, SLC41A3, ZXDC, PLXNA1,
ENSG00000289641, ENSG00000290035, AC117480.1, RNU2-37P, RUVBL1-AS1, EEFSEC, RUVBL1, RPN1, LOC124900558, ENSG00000242992, RPS15AP16, ACAD9-DT, ACAD9, AC108673.2, ISY1, ISY1-RAB43, ENSG00000288996, H1-10, ENSG00000206417, RPL32P3, TMCC1, TMCC1-DT, ATP2C1, ASTE1, NEK11,
NUDT16, NUDT16-DT, ENSG00000214301, RYK, ENSG00000240006, CEP63, ENSG00000288700, ANAPC13, EPHB1, MSL2, STAG1-DT, CLDN18, DBR1, ARMC8, CEP70, RPL23AP40, PIK3CB, ENSG00000242244, COPB2, COPB2-DT, RBP1, SLC25A36, ENSG00000249540, AC117383.1, ZBTB38,
ATP1B3, RNU6-509P, TFDP2, GK5, XRN1, TRPC1, AC072028.1, U2SURP, AC018450.1, SLC9A9, DIPK2A, RNA5SP144, PLSCR1, ENSG00000287198, HLTF, HLTF-AS1, HPS3, AC093001.2, AC108751.4, ENSG00000241985, WWTR1-AS1, WWTR1, PFN2, ENSG00000182000, TMEM183BP,
AC117386.2, TSC22D2, SERP1, EIF2A, LOC101928105, SIAH2, ENSG00000289005, MED12L, GPR171, SETP11, P2RY14, P2RY12, ENSG00000289315, MBNL1, P2RY1, RAP2B, AC117394.2, ENSG00000289885, ENSG00000290079, LINC02877, DHX36, KCNAB1, AC084036.1, TIPARP, LINC00886,
ENSG00000230457, ENSG00000240875, LEKR1, ENSG00000241879, LINC00881, ENSG00000289409, PTX3, RN7SKP46, RSRC1, IL12A, TRIM59, TRIM59-IFT80, RNU7-136P, KPNA4, KRT8P12, ARL14, PPM1L, ENSG00000260572, B3GALNT1, NMD3, BCHE, GOLIM4, AC069243.1, ENSG00000206120, TERC,
Telomerase-vert, LRRC34, LRRIQ4, SEC62, FHL1P1, RNU4-38P, PHC3, PRKCI, SKIL, AC073288.2, RPL22L1, LOC102724479, TNIK, PLD1, FNDC3B, TNFSF10, ECT2, LOC124900555, ENSG00000226779, TBL1XR1, LINC00578, ZMAT3, PIK3CA, PIK3CA-DT, ENSG00000240429,
KCNMB3, MFN1, ACTL6A, NDUFB5, MRPL47, ENSG00000288698, USP13, PEX5L, TTC14, TTC14-DT, CCDC39-AS1, CCDC39, FXR1, DNAJC19, SOX2-OT, ENSG00000238837, DCUN1D1, LAMP3, B3GNT5, KLHL24, ABCC5-AS1, AP2M1, ABCF3, ALG3, EEF1AKMT4,
EEF1AKMT4-ECE2, FAM131A, POLR2H, MAGEF1, LOC107986163, VPS8, C3orf70, EHHADH, MIR5588, MAP3K13, LIPH, SENP2, TRA2B, ETV5, DGKG, LINC02052, ENSG00000226859, EIF4A2, AC112907.3, AC112907.1, ST6GAL1, RPL39L, RTP4, BCL6, ENSG00000289331,
ENSG00000290021, TP63, P3H2, CLDN1, CCDC50, RN7SKP222, OPA1, EEF1A1P23, LOC102724877, ENSG00000232874, ENSG00000289385, HES1, ATP13A3, ENSG00000233058, ENSG00000231770, TMEM44, ENSG00000229334, XXYLT1-AS1, LOC124909475, XXYLT1, ACAP2, AC069213.1, TNK2, AC124944.3, RNU7-18P,
TFRC, PCYT1A, DYNLT2B, TM4SF19-AS1, ENSG00000272741, ZDHHC1P1, UBXN7, RNF168, NAA50P2, FBXO45, WDR53, ENSG00000232065, NRROS, ENSG00000288990, PIGX, CEP19, PAK2, NCBP2-AS1, NCBP2, NCBP2AS2, MELTF-AS1, MELTF, AC128709.1, AC128709.3, BDH1,
RUBCN, FYTTD1, AC055764.2, LRCH3, DRC9, RPL35A, RNU6-821P, ENSG00000226435, ENSG00000291192, ZNF718, ZNF141, ENSG00000248564, ENSG00000251535, AC079140.6, ZNF721, ABCA11P, SLC49A3, AC139887.1, GAK, TMEM175, ENSG00000273179, SPON2, CTBP1, CTBP1-DT, MAEA,
UVSSA, SLBP, TACC3, NSD2, NELFA, POLN, HAUS3, ENSG00000290263, RNF4, ENSG00000290180, FAM193A, SH3BP2, SLC75A1, ENSG00000249673, GRK4, HTT, MSANTD1, RGS12, DOK7, TMEM128, ENSG00000289032, STX18, STX18-AS1, EVC, ENSG00000287786,
JAKMIP1-DT, MAN2B2, MRFAP1L2, LINC02482, KIAA0232, CFAP184-OT1, TADA2B, GRPEL1, ENSG00000245468, SH3TC1, RNA5SP152, ACOX3, TRMT44, SLC2A9, WDR1, RNA5SP155, ENSG00000289865, ZNF518B, ENSG00000287154, CLNK, ENSG00000249334, AC025539.1, RAB28, ENSG00000250634, FBXL5,
ZBED11, ENSG00000288606, CD38, FGFBP2, LAP3, DCAF16, LCORL, ENSG00000289201, ATP5MGP3, ENSG00000251638, PI4K2B, SEPSECS, ENSG00000281501, ZCCHC4, ANAPC4, SLC34A2, SMIM20, RBPJ, TBC1D19, STIM2, ENSG00000248340, PCDH7, ARAP2, ARAP2-AS1, RELL1,
PGM2, TBC1D1, LINC01259, LINC01258, ENSG00000251635, AC021860.1, KLF3, ENSG00000231160, TLR1, TLR6, KLHL5, UGDH, AC108471.3, SMIM14, SMIM14-DT, UBE2K, ENSG00000249019, RN7SL558P, ENSG00000271278, RHOH, AC095057.2, LINC02265, RBM47, APBB2, ENSG00000249216,
LINC00682, TMEM33, ENSG00000249771, SLC30A9, SHISA3, ATP8A1, PGBD3P4, LOC124900848, GUF1, ENSG00000242262, CORIN, NFXL1, CNGA1, TEC, SLAIN2, FRYL, OCIAD1, SGCB, USP46, USP46-DT, AC104066.4, LOC124900185, SCFD2, FIP1L1, ENSG00000282278,
CHIC2, ENSG00000287534, GSX2, SRD5A3, ENSG00000288695, SRD5A3-AS1, CLOCK, ENSG00000272969, EXOC1, EXOC1-AS1, CEP135, PAICS, PPAT, SRP72, ENSG00000289393, HOPX, SPINK2, POLR2B, IGFBP7, AC111197.1, LOC100131441, ENSG00000286664, CENPC, STAP1, ENSG00000270257,
UBA6, UBA6-DT, ENSG00000284695, ENSG00000251489, ENAM, ENAM-AS1, JCHAIN, UTP3, RUFY3, AC009570.1, MOB1B, MOB1B-AS1, DCK, SLC4A4, ANKRD17, ANKRD17-DT, EREG, AREG, RCHY1, THAP6, ODAPH, PPEF2, SDAD1, CXCL9, ART3,
CXCL10, CXCL11, NUP54, ENSG00000286074, SCARB2, FAM47E, ENSG00000233860, SEPTIN11, ENSG00000289586, CCNI, ENSG00000289496, CCNG2, AC092674.1, MRPL1, LOC101928893, AC112253.1, ENSG00000239793, BMP2K, BMP2K-DT, ANTXR2, CFAP299, RASGEF1B, ENOPH1, HNRNPDL, TMEM150C,
SCD5, SEC31A, LIN54, COPS4, PLAC8, COQ2, HELQ, MRPS18C, ABRAXAS1, ARHGAP24, MAPK10, PTPN13, AFF1, C4orf36, KLHL8, NUDT9, DMP1, SPP1, PKD2, AC131944.1, ENSG00000289034, RNU6-112P, HERC6, HERC5, PYURF,
PIGY, PIGY-DT, HERC3, NAP1L5, FAM13A, MMRN1, CCSER1, STPG2, EIF4E, AC019131.1, ADH5, LOC100507053, MTTP, TRMT10A, DNAJB14, H2AZ1, ENSG00000245322, PPP3CA, BANK1, MTND5P5, ENSG00000251309, SLC39A8, NFKB1, AF213884.3, UBE2D3,
ENSG00000246560, CISD2, ENSG00000250651, SLC9B1, CENPE, CXXC4-AS1, CXXC4, AC004053.1, RNU6-351P, TET2, PPA2, NPNT, ENSG00000250740, LOC101929577, TBCK, AIMP1, DKK2, PAPSS1, LEF1, LEF1-AS1, RPL34, RPL34-DT, OSTC, MCUB, AC004067.1,
CASP6, PLA2G12A, ENSG00000288913, ELOVL6, ENSG00000243280, TIFA, NEUROG2-AS1, NEUROG2, ZGRF1, LARP7, ANK2, CAMK2D, ENSG00000223605, SYNPO2, USP53, ENSG00000178636, ARLN, MAD2L1, ENSG00000250938, NDNF, ENSG00000250344, TNIP3, ANXA5, EXOSC9, CCNA2,
TRPC3, TRPC3-AS1, FGF2, NUDT6, AFG2A, SPRY1, LINC01091, HSPA4L, PLK4, LARP1B, LINC03140, JADE1, C4orf33, AC093916.1, ELF2, RN7SL382P, ENSG00000288785, NDUFC1, NAA15, RAB33B, RAB33B-AS1, SCOC, ENSG00000196951, NOAZFP, AC097504.2,
IL15, GAB1, SMARCA5, ENSG00000245112, GUSBP5, ANAPC10, ABCE1, ENSG00000285713, OTUD4, SMAD1, ENSG00000151611, LINC01095, LSM6, AC097372.1, AC097450.1, TMEM184C, ENSG00000251298, ARHGAP10, MIR4799, NR3C2, ENSG00000287292, DCLK2, RNA5SP168, LRBA, RPS3A,
FHIP1A-DT, GATB, AC107074.1, AC079340.3, AC080078.1, FBXW7, MIR3140, MIR4453HG, MIR4453, RPS3AP18, TMEM154, ENSG00000248571, ARFIP1, TIGD4, TRIM2, ENSG00000288637, MND1, TMEM131L, ENSG00000250910, MAP9, LOC105377503, GUCY1B1, CTSO, TMEM144, ETFDH,
C4orf46, RAPGEF2, NAF1, MARCHF1, ENSG00000248162, APELA, LOC391713, KLHL2, TMEM192, MSMO1, SPOCK3, DDX60, DDX60L, CBR4, ENSG00000251445, SH3RF1, CLCN3, HPF1, ENSG00000248755, LINC02174, GALNT7, GALNT7-DT, HMGB2, SAP30, SAP30-DT,
ENSG00000286039, FBXO8, CEP44, SPATA4, SPCS3, SPCS3-AS1, ENSG00000289149, ENSG00000289520, NEIL3, AGA, RN7SKP13, DCTD, CDKN2AIP, TRAPPC11, RWDD4, LINC02363, ENSG00000249096, AC099343.2, IRF2, IRF2-DT, AC099343.4, ENSG00000271538, ENSG00000254233, CASP3, PRIMPOL,
CENPU, ACSL1, ENSG00000286256, MIR3945HG, SLC25A4, SNX25, CFAP97, LRP2BP, UFSP2, CFAP96, CCDC110, ENSG00000249679, SORBS2-AS1, SORBS2, CYP4V2, FLJ38576, SDHA, CCDC127, ENSG00000260774, ENSG00000286001, EXOC3, ENSG00000221990, LOC124900931, NKD2, CLPTM1L,
MIR6075, NDUFS6, MRPL36, ENSG00000250529, ICE1, ICE1-DT, AC010266.1, MED10, ENSG00000287031, TENT4A, LINC02236, AC091965.4, ENSG00000248537, ENSG00000279698, ENSG00000239112, LINC02112, ENSG00000278874, CCT5, ATPSCKMT, MARCHF6, AC092336.1, ENSG00000250106, ENSG00000251196, ENSG00000278865, RNU6-429P,
OTULIN, OTULIN-DT, FBXL7, ZNF622, ENSG00000289112, MYO10, LINC02217, ENSG00000248693, GUSBP1, PURPL, ENSG00000279923, GOLPH3, ENSG00000272086, MTMR12, ZFR, SUB1, TARS1, AC034232.2, ADAMTS12, AMACR, ENSG00000289791, RAI14, AC025754.1, TTC23L, TTC23L-AS1,
RAD1, BRIX1, IL7R, SKP2, LMBRD2, NADK2, SLC1A3, SLC1A3-AS1, NIPBL, NIPBL-DT, KRT18P31, NUP155, WDR70, RICTOR, ENSG00000289196, FYB1, AC114977.2, TTC33, PRKAA1, ENSG00000288911, CARD6, OXCT1, ENSG00000248668, AC034222.2, RIMOC1,
FBXO4, PRELID3BP5, AC008875.3, ENSG00000286656, ENSG00000289206, AC008875.1, ANXA2R, ANXA2R-AS1, ENSG00000177738, ENSG00000249888, TMEM267, AC114956.3, C5orf34, AC114956.1, PAIP1, MRPS30, MRPS30-DT, PARP8, ENSG00000289056, ISL1-DT, PELO, ITGA1, PELO-AS1, AC008966.2, NDUFS4,
LINC02105, ARL15, ENSG00000288957, RPL37P25, ENSG00000287367, AC034238.2, GZMOP, GZMA, CDC20B, MCIDAS, SLC38A9, AC008914.1, ANKRD55-AS1, IL6ST, IL6ST-DT, ENSG00000248727, SETD9, AC008937.1, GPBP1, KIF2A, ENSG00000288643, HTR1A, CWC27, PPWD1, CENPK,
TRIM23, TRAPPC13, SHLD3, NLN, SGTB, ENSG00000269961, ERBIN, LOC124900212, SREK1, AC025442.1, LOC105379003, MAST4, ENSG00000229666, ENSG00000273860, PIK3R1, AC010280.1, AC010273.2, MARVELD2, OCLN, BDP1, ENSG00000253536, MCCC2, MAP1B, ENSG00000285804, MRPS27,
PTCD2, ENSG00000244061, AC093278.2, LINC02056, TNPO1, ENSG00000249085, ENSG00000288883, LINC01331, HEXB, ENC1, NSA2, GFM2, RNU6-1330P, HMGCR, AC008897.2, CERT1, POLK, POC5, IQGAP2, AGGF1, ENSG00000285000, ZBED3, ZBED3-AS1, PDE8B, WDR41,
ENSG00000213763, SCAMP1, SCAMP1-AS1, LHFPL2, ENSG00000254310, LOC124900205, ENSG00000250330, JMY, HOMER1, ZFYVE16, ENSG00000289317, FAM151B, FAM151B-DT, MSH3, DHFR, ZCCHC9, CKMT2-AS1, LINC03195, AC026726.1, RPS23, ENSG00000205464, RPL5P16, XRCC4, TMEM167A, FTH1P9,
VCAN, RASA1, CCNH, ENSG00000285190, ENSG00000289462, TMEM161B, TMEM161B-DT, MEF2C-AS2, MEF2C, MEF2C-AS1, ENSG00000288740, MIR3660, CETN3, CETN3-AS1, LYSMD3, ADGRV1, LUCAT1, ARRDC3, NR2F1, POU5F2, AC108102.1, ARB2A, ARB2A-DT, ENSG00000249175, MCTP1,
ARSK, SKIC3, RFESD, RHOBTB3, AC008840.1, GLRX, ENSG00000250362, ELL2, AC104123.1, FABP5P5, PCSK1, CAST, ERAP2, AC009126.1, LNPEP, RIOK2, AC008883.3, LOC100289037, ENSG00000248202, RGMB, RGMB-AS1, ST8SIA4, ENSG00000289912, SLCO4C1, PAM,
MACIR, PDZPH1P, LINC02115, NUDT12, EFNA5, ENSG00000289260, ENSG00000272523, FER, PJA2, AC091917.3, SLC25A46, STARD4-AS1, STARD4, NREP, ENSG00000224032, SNORA13, REEP5, YTHDC2, PGGT1B, AC008494.3, CCDC112, LOC105379130, FEM1C, TICAM2, ENSG00000249249,
TMED7, TMED7-TICAM2, AP3S1, LVRN, ARL14EPL, COMMD10, ENSG00000271918, SEMA6A, SEMA6A-AS2, DTWD2, DMXL1, ENSG00000249494, TNFAIP8, LOC102467226, SRFBP1, SNCAIP-AS2, SNX24, CEP120, AC025465.4, ZNF608, AC109464.1, LINC02240, ENSG00000248752, GRAMD2B, PHAX,
LMNB1, LMNB1-DT, MARCHF3, AC011416.3, CCDC192, SLC12A2, SLC12A2-DT, ISOC1, HINT1, ENSG00000290020, RAPGEF6, FNIP1, ENSG00000273217, ENSG00000279584, CSF2, ENSG00000197536, ENSG00000283782, LINC02863, RAD50, IL13, TH2LCRR, ENSG00000230612, CCNI2, SEPTIN8, SHROOM1,
HSPA4, ENSG00000279691, AC113410.4, ENSG00000288758, AC010307.3, ENSG00000250244, C5orf15, VDAC1, AC008608.2, ENSG00000271128, SKP1, PPP2CA, MIR3661, ENSG00000270177, ENSG00000272772, CDKL3, UBE2B, ENSG00000273345, ENSG00000279469, AC005355.1, PCBD2, ENSG00000279799, VTRNA2-1, Vault-3, TRPC7-AS1,
KLHL3, HNRNPA0, ENSG00000287067, PKD2L2, ENSG00000250159, NME5, BRD8, KIF20A, ENSG00000120709, CDC25C, KDM3B, EGR1, ETF1, ENSG00000289155, HSPA9, CTNNA1, CTNNA1-AS1, SIL1, SNORA74D, MATR3, MZB1, PROB1, SPATA24, DNAJC18, STING1,
UBE2D2, H3P25, AC113361.1, NRG2, PURA, LOC124900193, HBEGF, ANKHD1, ANKHD1-DT, ANKHD1-EIF4EBP3, APBB3, SLC35A4, MIR6831, TMCO6, IK, NDUFA2, MIR3655, HARS2, HARS1, VTRNA1-1, ENSG00000292256, VTRNA1-2, VTRNA1-3, PCDHA5, ENSG00000288892,
PCDHB3, PCDHB9, PCDHB18P, PCDHGA4, PCDHGB2, PCDHGA9, PCDHGA10, PCDHGA11, RN7SL68P, DIAPH1, ENSG00000228737, RELL2, PCDH1, DELE1, RNF14, GNPDA1, ENSG00000279679, NR3C1, ENSG00000249881, HMHB1, ENSG00000213488, AC008700.1, LARS1, TCERG1, FBXO38,
ENSG00000247199, GRPEL2, ENSG00000285736, MIR145, CSNK1A1, RNU6-588P, SLC26A2, SYNPO-AS2, RBM22, SMIM3, IRGM, TNIP1, ENSG00000289970, ANXA6, AC008641.1, CCDC69, GM2A, SLC36A2, ATOX1, G3BP1, LOC100652758, MFAP3, FAM114A2, AC008625.1, CIR1P1,
LARP1, CNOT8, FAXDC2, MRPL22, ENSG00000254246, HAVCR2, ITK, CYFIP2, ENSG00000253653, ADAM19, SOX30, C5orf52, ENSG00000253630, CLINT1, LINC02227, EBF1, LINC02202, RNF145, UBLCP1, ENSG00000288764, ENSG00000249738, LINC01847, ENSG00000247699, SLU7, PTTG1,
MIR3142HG, ATP10B, AC011363.1, GABRB2, HMMR, MAT2B, WWC1, ENSG00000248222, ENSG00000279752, LOC124901131, DOCK2, ENSG00000253269, LCP2, LOC100128059, LINC01366, NPM1, STK10, UBTD2, LOC105377730, ENSG00000289170, ENSG00000288737, AC110011.1, ATP6V0E1, BOD1, CPEB4,
NSG2, KIAA1191, NOP16, HIGD2A, FAF2, RNF44, GPRIN1, MIR4281, NSD1, RAB24, PRELID1, RGS14, PFN3, GRK6, ENSG00000246334, PRR7, DBN1, ENSG00000279821, ENSG00000248996, DOK3, DDX41, TMED9, B4GALT7, N4BP3, RMND5B,
PHYKPL, AACSP1, HNRNPH1, CANX, HMGB3P22, MAML1, SQSTM1, MGAT1, ENSG00000280161, BTNL8, LINC01962, ENSG00000250222, AC008443.9, TRIM41, MIR4638, ENSG00000233937, TRIM52, ENSG00000248275, DUSP22, ENSG00000287265, IRF4, AL357054.4, FOXC1, GMDS, GMDS-DT,
WRNIP1, SERPINB9, LINC01011, ENSG00000271361, ENSG00000288612, RIPK1, ENSG00000272277, BPHL, TUBB2B, ENSG00000288840, SLC22A23, ENSG00000270504, ENSG00000216657, AL138831.2, ENSG00000288904, ECI2, AL136309.4, CDYL-AS1, CDYL, FARS2, LYRM4, FARS2-AS2, LY86, ENSG00000279368, AL031123.5,
LOC105374901, ENSG00000288860, RREB1, AL139095.5, ENSG00000238221, SSR1, RIOK1, CAGE1, SNRNP48, TXNDC5, ENSG00000217746, BLOC1S5, BLOC1S5-TXNDC5, TFAP2A, LOC100422564, ENSG00000237685, GCNT2P1, PAK1IP1, C6orf52, TMEM14C, MAK, SMIM13, AL139807.1, AL022098.1, ENSG00000290062,
NEDD9, AL445430.2, AL022724.3, HIVEP1, EDN1, PHACTR1, LOC100130357, AL008729.2, GFOD1, SIRT5, RANBP9, MCUR1, ENSG00000285639, JARID2, JARID2-AS1, RNU6-522P, RNU6-645P, 5S_rRNA, DTNBP1, ENSG00000214027, RNU6-1114P, ATXN1, ENSG00000229931, ENSG00000289863, ENSG00000286631

Transcription factor: RUNX3 (RUNX family transcription factor 3)
